# HCT15

Organism: Homo sapiens
Source: Harmonizome dataset BioGPS Cell Line Gene Expression Profiles
Set type: cell line
Association: gene-cell line associations by differential expression of gene across cell lines
Measurement: gene expression by microarray

High expression (964):
BNIP1, MLH3, STAP2, BAG4, RABL3, CCNO, ZNF204P, GMEB1, ALDH1L1, KLK7, CNNM2, GPR63, SCAPER, ZNF133, PTENP1, ZSCAN16, NUDT6, ZNF165, CPEB3, TXNRD3, MRPL52, FUT1, GLS2, PIGL, PRSS16,
MTMR3, FAM149B1, CDC40, OSBP, ELP4, CDS1, FRMD1, FIG4, HYAL2, PGM3, SLC1A1, SMU1, ACTR6, SULT1C2, ABI2, RNF185, CDC25C, ACOX1, DCTN6, NEMP1, APBB2, GPX5, BCAT2, KLF8, QRICH1,
NSUN3, CEP76, HMGCL, GABRA1, WDHD1, BCKDHA, HDAC6, TOM1L1, CPT2, NFX1, ENPP4, KYAT3, QSER1, TUT7, KDM4D, TBC1D15, HOXB9, LOC81691, ICAM4, AP1M2, BSPRY, SLC25A40, TLR2, RWDD2A, GDPD3,
SRBD1, POU2F1, HDHD3, ANG, TESMIN, TRANK1, SULT2B1, CAB39L, EDAR, VSNL1, KYAT1, KPNA5, TRIM15, CLDN7, LIG3, ZNF702P, MADD, HPSE, CLDN4, AMPD3, LRRC8B, DHRS1, CCDC186, SYNGR4, CRY2,
LMBRD1, SRP54, LGALS8, VN1R1, CEP131, GTF3C3, LIPT1, AKR1A1, C10orf88, PANK4, PTPN4, CDH7, GCA, KDM4C, ADORA3, YIPF2, P4HTM, DRICH1, ADAM30, DLG3, NF1, SPTA1, PEX7, PARP11, ERO1B,
SLC17A1, ECI1, KAT5, SEC24A, TRAPPC6A, DHX8, CDR2, PTER, ADPRM, TRIP4, ZNF200, METTL25B, WDR33, NDUFAF3, BPI, DYRK1A, LRCH1, SUPT4H1, PATJ, TWF1, PCCB, LLGL2, NUP58, RSRC2, ZBTB44,
MLLT10, CCDC87, DOCK6, BOK, C1orf50, ACYP1, PKNOX1, TCL1B, H2AC18, CASP10, SAP18, COPB2, USO1, GTF2B, PNKP, SLC67A2, WDR7, ZNHIT2, TJP3, KAZALD1, DPEP1, RABGGTA, SLC7A7, CHEK2, TRIP11,
ABCB1, CBLC, FUT2, KCNJ8, DBP, SH3GL2, PPIP5K1, NOD2, S100A14, GRB7, GPRIN2, PKP2, SERTAD3, IGHMBP2, PAQR5, CTC1, NAB2, DSC2, RALGPS1, OLR1, INSR, CDX2, ARHGEF16, ANXA9, DOC2A,
C1orf116, TNFSF13, ATP2C2, RPH3AL, BORCS6, PAPOLB, TMLHE, KLHDC4, PPP1R9A, KIF1B, ICA1, C2orf42, OSGEPL1, SPP2, NR1I3, KDM7A, DCP1A, WDR13, SMIM8, MCM9, UQCRC2, XRCC4, IER3IP1, EEF1D, CAPN7,
NDUFA6, GOLGA5, EIF4A2, DCAKD, GTF2H4, SIL1, DNPH1, NDUFAF1, BANP, AUH, TGDS, AXIN1, ACTR3B, HNRNPC, ABRAXAS2, REG3A, SHMT1, BLVRA, MYO6, INHA, SEC24B, RSBN1, UBFD1, BTG3, LTB4R2,
SH3YL1, NEUROD4, DCTN4, NQO1, PROZ, SPINT1, MAT2B, GNB3, ARL1, GPR21, COPS4, MORC2, PAPSS1, CUL5, ALDH3A2, COX7A2L, ELL, TRAPPC4, RNGTT, FLJ13224, ID2, SPSB3, PCCA, ANKEF1, CBY1,
RPGRIP1L, IFT140, FAT1, FOCAD, MAPK9, CRYBG2, LIM2, TBC1D8B, VWA8, PLCB3, GAN, SH2D3C, TSPAN1, PPL, BTRC, PRR15L, PIK3C2B, GPR35, HSD17B1, CA11, HOXB13, GABPA, MBD5, CLIC3, DCAF16,
TNNC1, CRELD1, KLK10, TTC9, RASSF7, TMEM8B, TACSTD2, PAK6, HINFP, IFT88, DPY19L1P1, EPHX2, MORC4, PDS5B, XK, DEFB4A, SERPINB1, GUCY2F, KLK5, PREX2, STK3, LMAN1, ART4, H3C3, GTF2E2,
TKFC, ROCK1, ERCC5, ZNF16, DIAPH2, TULP3, KHNYN, TAS2R9, RPL18, FBXO22, VPS33B, RAPGEFL1, NIPSNAP3B, MFAP1, SPINT2, PLEKHF2, TMC6, PRDM16, COQ8A, DCAF11, DPF2, ARHGEF5, FDFT1, HOOK2, BAZ2B,
GALNT12, RPUSD2, GRHPR, TST, SET, COPB1, VPS35L, KLF15, QRSL1, KIF5B, CCL1, CDC37L1, SUCLA2, IGKV3-20, CPAP, POR, CYP17A1, NEU2, EFNA4, UBR2, DALRD3, RPL31, EMC9, HOOK1, APBA3,
SLC67A1, CLPX, PIBF1, PPA2, SDS, METTL4, THAP1, BCL2L14, IDI2-AS1, GALK2, YME1L1, FLT3, GDAP2, TRIM13, ATG10, SHBG, FOXN1, CCS, MTHFSD, CEP72, SLC35A3, CYP2R1, GIN1, TTC19, FGFBP1,
ING4, XPO4, MSX2, INPP5B, TRPM4, OR7E14P, SP1, CST6, HSD17B6, ANKZF1, EPN3, PLBD1, RAB25, KLK6, CD14, KLK1, IRF6, SERPINB9, PLEKHG3, GIT2, STK17B, P2RX4, RBL2, AKR7A2, AP1G1,
NDUFA13, CNOT8, HSP90B1, PYCR1, RORA, EDC3, PDGFRL, NIF3L1, GFPT1, RHCE, CHAT, FOXB1, AOC2, INTS12, KIR2DS2, GZMM, ULBP1, PSMD5, RIOK2, DHRS7, SLC16A1, CRYL1, OCLN, RLN2, KLK12,
FAM114A2, C1QB, PRKCZ, SLC41A3, PLA2G2A, ATOH1, LGALS4, RER1, MID2, MFSD6, MANBA, SMIM7, MRPL17, H4C4, TAS2R14, PRY, FAM90A1, PRR7, SACK1E, OR10J1, DENND4C, PCK2, IFNA10, PIAS4, ZNF324,
PRKRA, NAA80, SSX2IP, DHX15, GATD3, ZNF232, SNIP1, VCPIP1, HTATIP2, ZNF557, CXADR, SFI1, FCN3, GSTM3, GPSM2, CKS1B, OCEL1, GJB3, ACTL7B, RHBDL1, MYO9A, RTL10, CCDC134, ATP5IF1, ARK2N,
KCNMB4, CYFIP1, QTGAL, PRDM10, SLC43A1, PARM1, MST1R, ARRB1, N4BP2L1, ARID4A, AQP3, KRT15, CLDN3, SMG9, CR2, WARS2, ELMO3, ALDH3A1, CCDC68, DRC11, FGGY, PIGN, ARAP2, PCDHA3, COL19A1,
MEP1A, PITX2, STX6, SUPT3H, LARS2, MAPK14, GZMH, TBC1D12, FBXL5, PRSS50, FOXN2, NARS1, YOD1, LTN1, RTCB, CNTN5, UFSP2, AUNIP, C1orf159, MKRN1, ABHD11, TM7SF2, KDELR3, PAX7, GTF2IRD1,
DNMT3L, PLPBP, ALOX12B, HEATR6, MC3R, WDFY3, COG7, WWOX, ACR, ALDH18A1, ASGR1, COPS2, ANK3, RRAGB, GRID2, COX5B, PVALB, ALAS2, GJA8, HSD17B4, CRYGB, IHH, DEPDC5, REG1CP, KRTAP5-9,
DIAPH3, PRRG1, ZFAND1, NADSYN1, ELOVL6, SLC27A2, KLF11, TM9SF3, GPATCH2, AMOT, AGRP, EPB41L4B, ANXA11, DDN, EXPH5, COPG2IT1, BDH1, LOC145678, RPL10L, GOLGB1, STRN3, ADM2, GADD45B, CD247, NEK2,
VPS4B, CCDC177, TSG101, A4GNT, LOC441601, PNPLA4, USE1, CTDSPL, USP25, PGGT1B, RAD51, LDAH, MYO15A, KLHL27, NFE2, PIM1, LCN1, CDK7, BBS7, MAP7, C4BPB, COBL, CYP2J2, ADAP1, NEK3,
LRRC23, MGAT4A, PRSS8, B3GNT3, VIL1, FBP1, CYP4F11, KCNQ1, ZNF34, TARP, ARHGAP12, CBX7, THUMPD1, ZNF408, PELI1, ST14, MICU2, TRIM36, ZNF91, YARS1, FNTA, PAAF1, MS4A12, BRWD1, KIR2DS5,
SDR39U1, CCR4, SUZ12, TBC1D4, ITPKC, FBXO46, IVL, CHMP2A, HOXB6, EPCAM, NCBP3, PDE6A, RAD54B, EML2, ACAA2, MYOG, UPK1A, CCNB2, HOXA3, RPL14, PGR, ZFP36, TAS2R13, PTCD3, POU3F4,
EXOSC8, PIWIL2, MRPL42, IL22RA1, RBMS2, ING2, RUVBL2, RPL36AL, PIGF, LRP2BP, ABHD10, RWDD2B, RSL1D1, GUCY2C, DIO1, GPR173, ZSCAN32, MRPL19, PEX1, NUP88, LY6G6C, RHOF, API5, ZBTB11, INTS7,
PPP1R3D, RBBP5, CD3G, TRPM8, AHCYL1, ZNF208, LIN7B, DNAH17, USP18, EPB42, TUBGCP4, CENPC, DNAJB9, SYMPK, GCAT, STAM2, ZDHHC18, PLA2G3, ETS2, KRT19P2, PUM2, SMPDL3B, MYOC, CHMP2B, C1orf115,
METTL18, PSIP1, ASCL3, EIF2B2, PPP2R2A, PIH1D1, PDXDC1, SCN5A, CHMP4A, C2, THNSL2, TRAPPC11, OBP2A, GAREM1, ESRP2, CEP83, PLAC4, MMP12, VRK2, MNAT1, TUBG2, PRSS22, ALDH5A1, CASP2, TMCO6,
IRF5, CDH3, CORO1A, VSIG10, CGREF1, EPHA1, RASIP1, GID4, AP1S1, PER1, ERBB2, ERCC2, KCNC2, ZNF571, SEPTIN10, ASPSCR1, CCIN, MACROH2A1, CAMSAP1, CLEC4M, ALDH6A1, BMS1, SF3B2, LRRC41, EIF3D,
COXFA4L2, TXNIP, TACC2, CCN4, HLTF, AGO3, DPF1, GPATCH8, KCNH4, INSL4, QPRT, GALT, PKP4, CHST8, MOCOS, TLX3, YPEL1, SNX5, USP39, FAM163A, RCC1, HSPA4L, TRMT11, RAB11FIP1, ZCCHC2,
CEP192, ING1, NCOR1, NDUFA3, PHGDH, AQR, NMRK1, MTMR8, GRIP2, ENC1, DIPK2B, SLC25A24, MYH7, SMAD9, GALC, ZNF211, PIGB, DEDD, TMEM161A, CCDC33, PSMD9, FSHR, BMP8B, CLEC16A, NSD3,
SMAD5-AS1, ZNF184, MARF1, GABPB1, RAB20, PLK3, IFT74, USP16, SUSD4, KANSL2, ATP5F1A, TASP1, NDUFA7, NPM3, KLHL26, NCKAP1, STARD5, ARF1, NME3, ABCB7, IDH3B, MRPL35, BAK1, TRRAP, TPPP3,
KIZ, MYL7, CNIH1, LINC01565, PPFIA1, OGA, KAT8, DNAJC16, GALNT3, FAAH, KLHL35, HLCS, TSSC4, CTBP2, SCNN1A, SGSM3, RCVRN, TPP2, ZBTB17, BMP4, NAA35, PTCH1, CGA, DTNB, TBX19,
CHP2, COL17A1, SLC17A5, PTK6, PIK3C3, LYRM9, HERC6, CDH17, PIP5K1B, UGT8, PAIP2B, MB, ST6GALNAC2, LHPP, PSTPIP2, RNF43, TESC, MCOLN3, RDH8, ULBP2, SHTN1, SCYL2, ZBTB5, ALG5, TRIM23,
H3C11, MTAP, PPFIBP2, USP8, H4C3, NDUFS1, SEC23B, TFB1M, PUM3, MED18, GJB5, TSEN34, EMC2, ATP6V0A2, PAPOLG, MYLIP, IPO8, PHKA1, SLCO1B3, GSTM5, ALAS1, IGSF1, JADE3, SPTLC1, PRRC1,
SPIDR, EPS8L2, OAZ3, FAR2, PRKAB1, SAR1B, TRAIP, UBE2K, CDC23, SNX16, PSMA1, ABCG4, OR12D3, EIF3E, GNL3, RCOR1, ZNF277, TLR8, TMEM41B, TMEM242, RFC1, HBS1L, SARS1, ZNF174, LILRB1,
CLCA1, ZNF221, LMO1, CAND1, ADGRE3, MAIP1, PHF2, GPALPP1, COQ7, ISLR, CSF1R, NSG2, TRMT1L, SOCS7

Low expression (1237):
NOTCH4, SLC66A3, TNKS2, TEKT2, SLC6A13, PCDHGB5, JCAD, ACAN, VIPR2, FGF6, FTSJ1, HLA-DRB1, NPPB, HABP2, HAP1, RECQL5, MPPED1, MUC3B, LTA, ASB7, DNAAF1, KIR2DL2, GRIK5, TRIM31, PTPA,
ST3GAL2, TNK2, EGFL7, MATK, EP300, PLEKHA2, KIR2DL1, ZFHX2, FCGR2C, A1CF, ARHGEF15, CLCN7, TAOK2, GLDC, PIGR, MNMIP1, SPN, RUNDC3A, ATN1, GPR153, CLDN5, LSP1, CFAP410, ECE1, KIF3C,
NOX5, ZNF512B, FUT7, SYNPO, CRYGD, MUC3A, CAMK2A, GTF2I, PKD1, AGT, REEP2, GNG13, PHC3, LOC399491, HAUS2, TRMT61A, ABHD8, NRCAM, CHN2, TMEM63A, PCOLCE, GNL3L, HOXC4, KCNJ5, SOCS3,
CIC, TEX261, TAOK1, BCL2, ARFGAP1, POFUT1, FGD1, RAB11B, SPDEF, FOLR2, MUC8, GRINA, ALPK1, ZNF419, SOX11, ARHGDIA, FAM53C, CREB3L1, DRD5, ANKRD26, TRIM3, APOD, FNBP1, TFAP4, SMARCD1,
FLJ42627, SPSB1, CASP1, PKM, SAMD9, TMEM176A, NCAN, APOE, OPHN1, SYDE1, ADAMTS7, TEDAR, NPIPB3, MAST2, LRP1, OPA3, LDB1, TRPV6, NADK, CAMKV, SLC8B1, ADISSP, TSR3, TEK, GBP2,
CHST2, TERT, GPATCH4, RHOG, SLC25A16, ZNF160, PSCA, ZNF329, AP1S2, AIF1, ALS2CL, LSM14B, ADGRB1, ETV2, HBE1, PRKAR2A, SBNO2, RAB3D, RECK, LAMA1, KLK8, ELOVL5, NXPE3, SERPINI1, CCZ1,
KLK3, ZNF134, SIGLEC9, XRCC3, SLC2A6, TRIO, FOXH1, TMEM131, APOL3, ENGASE, CRCP, TFAP2B, SNTA1, SEC31A, GIT1, PITPNM1, CA5B, SRSF5, ZNF721, SLC35G2, PTPRCAP, CCDC88A, MED22, PRODH2, PTGIR,
LINC00312, INKA2, LIMS2, IL2RB, ENTREP1, MBL1P, DIO2, MAS1, ADRB2, PRDM5, GPR27, PPT2, AP5Z1, RAMP3, CROT, EFR3B, LILRB4, FADS2, ZSCAN5A, RUSC2, IL12B, WDR73, LDHC, CAMP, SUGP2,
APOA4, ITGB3, BTNL8, ERN2, HGH1, MRC2, HKDC1, SPANXC, ARFRP1, FEZ1, IRGQ, IL10RA, SAMM50, LPCAT3, PCDH12, TAPBPL, DCAF4, ZNF304, SIRT2, PDE4C, NRDC, WSB1, FGFR3, ENPP1, ZNF587,
ZNF480, EVL, PNPLA2, TAGLN2, COL8A1, ATP6V1G2, POTEKP, KCNN4, DDR2, GPR19, SNPH, FGF23, TATDN2, DPT, COL16A1, TMEM209, GFRA2, FCMR, S100A12, AKR1B1, TMUB2, LIN28A, PEA15, DNAH3, TNFSF18,
ZFHX4, JAM2, NOCT, PCBP3, TWIST1, AP5S1, C8ORF60, EBLN2, CD177, FAM110B, VGF, SNX19, ZFP37, ZNF358, MSH6, ZNF667, PSG7, PRR11, FAM193B, STK10, HHAT, RARA, SORCS3, PRR34, ULK4,
SSNA1, XAF1, GALNT14, PMEPA1, SSBP3, CYP11B1, FLJ11292, PYY2, GNA12, LIMD2, ASIC4, CATSPERG, DAGLA, MAPK8IP1, DTX3, CFB, CHRDL1, FKBP1A, KLHL18, CD8A, MRPL33, ITGB1BP2, ZNF432, TFEB, SLC7A6,
GNAS, FUS, INPP5E, DHRS2, NFIC, LRRC15, HS3ST2, GIMAP5, MAT2A, CEP152, CBS, CCN5, RHO, GUCY1B1, FOXI1, OR10H1, ZNF665, POLR1B, GFPT2, TMBIM4, TUT1, TMEM212, LRIG1, LTBP4, ITGA10,
PLCG1, GABBR1, ORAI2, RAPGEF1, SMOX, GPRASP1, LMBR1L, HLA-DPA1, GYPC, FABP3, BRMS1, NCAM1, RAP2B, SAMD14, DEFB1, SCG2, TNFRSF4, SPART, NABP2, NCSTN, ZNF688, NPTXR, BNIP3, UBTD1, ARL4D,
BAIAP3, MOSPD3, ONECUT2, HS3ST3A1, EPB41L1, NFATC4, CYLC1, SLITRK5, MMRN2, STARD8, CLTA, NALF1, IPO13, COQ8B, CALD1, TEC, PRDM1, NDST1, FLRT3, PLPPR2, ROBO1, PDLIM7, FAM107A, GFM1, SLC4A2,
RBMS1, NTRK3, CD68, MAOA, NBPF10, PHF14, LTB4R, FBXO9, SH2B1, THBD, ZHX3, BFSP2, ARSD, CD48, SFRP1, TMSB15A, SLC6A8, RHBDD3, ZNF611, GOLGA8A, ZNF573, BTBD2, SH3BP2, CTSG, PRMT2,
LAIR2, LOC646934, QPCTL, CD93, CFL1, TLN1, LOC155060, PKD1P1, ITIH2, TRIM46, CD6, GLI2, PES1, ADCY1, TFF2, ELMO1, SAG, ZDHHC13, CSGALNACT1, POLDIP2, DNMT3B, KRT17, KCTD7, ANP32A-IT1, PPP2R5B,
ITGA5, BEGAIN, TFF3, INTS1, EMILIN2, NPAS1, CSNK1E, PDGFRA, CYP1A2, KRI1, EDIL3, DGCR11, SALL2, LOC100287590, GBA1LP, SGCE, PCDHGC3, JRK, HOXC8, CD82, PEG3, ESPN, MAP9, TARBP2, CPSF7,
SLC22A1, KIAA0894, ZNF268, PTH1R, OR2F2, CAPN9, PCSK7, ADH1C, KIR2DS3, ERC1, TNS1, HOXD1, ATXN8OS, CCDC9, LIME1, SPINK4, CDH19, ATOSB, PRLR, GPR162, PVT1, INO80B, MAN2B2, GRIK1, CNIH3,
FBRS, RASSF2, LILRA4, PIGG, CTSF, SRM, DYNC1I1, PKLR, CYP3A4, EFCC1, GBP1, CHMP6, FAT4, CHD5, NPPA, TAS2R4, DHX34, HPN, N4BP3, HOXC10, PODNL1, HRAS, SUGCT, XRCC2, RTL8C,
MAP7D1, RNASE1, SLCO2B1, FAM13B, BTNL3, RAB1B, SLC1A7, MOBP, DRC4, AEBP1, GSK3A, IL36G, PNLIP, FHOD1, DEPP1, CER1, LRRC17, DIP2A, LPAR3, LY9, STXBP5L, DNAJC12, PGF, MMP24, LAX1,
RRAD, TCF7, TAS2R16, C1QTNF3, ZNF331, ERAP1, ADSS2, AOPEP, CYP4F12, NINL, PVRIG, TTC21B, CEP162, MNS1, TAF1C, ADGRL4, ETS1, ARHGEF11, SEMA3G, CCDC106, PLSCR4, TTC38, CDH18, TBL1Y, NKX2-1,
PSKH1, GALNT2, ANTXR1, COL15A1, PEAK1, FRMD4A, MEGF8, POLG, FAM66D, FBXL7, PLA2G5, ZNF345, NCAPH2, MAP1B, NEFM, TRO, DMPK, AAK1, BIRC7, FYB1, FBXW12, NFKBIB, AAR2, KRTAP9-9, COL6A1,
MKRN3, PER3, IL1R2, VAC14, PTMS, IKBKG, ACAP1, CAPN3, DCN, RAP2A, TBC1D9, HTR4, ZBTB7A, MTERF1, HAUS5, POLR2J2, CLEC10A, RTN4, ADAMTS3, MYO7A, IL33R, H6PD, IRX4, G3BP1, CASKIN2,
FRMD8, SDF4, ZNF137P, FMNL1, ZNF556, EPOR, GNL3LP1, CLCN1, ZNF528, CFHR2, ZNF197, FAM50A, CLEC4E, GPM6A, NPR2, MSN, CD70, HRH3, ARAP3, WIZ, MYF6, PPP2R2B, RANBP10, FCGR1BP, P2RX3,
CTNNA2, OLFML2A, SLC9A5, KIF1C, TGM2, MCAM, MTHFR, CALCA, PI3, OSBPL7, ADGRF1, TMPRSS15, YWHAB, HNF1A, ACE, DCLK2, SPTBN2, CCL17, TBXAS1, KCNA6, MPZ, IFNA4, CHIA, DNAAF5, TMOD1,
RGS20, TAFAZZIN, DDX31, ST3GAL1, HSF4, FOXP3, NAP1L2, C1orf216, TAPT1, EPN1, ZFTA, BNIP2, USP6, FCGR2B, FUZ, PPP6R1, PSME3IP1, ARHGEF10, CLINT1, NDE1, ZNF93, SNHG14, CKMT2, SMG5, FBXO42,
SRSF1, BEX1, RCAN1, NCKAP1L, CCZ1B, PRRX2, PLCL2, SMARCA1, CBFA2T3, FLRT2, KCNF1, SPRR1A, DOHH, TFF1, GJA3, TRAPPC14, ADGRB2, LOC254896, CENPB, PDCD6, PPFIA4, PLCE1, CDON, XIST, PAPPA2,
ITK, SNAPC4, SLC9A3, PTPN18, KCNC1, NNAT, FOXD3, DNASE1L3, ATP10A, TSPY1, USP5, NTM, SLC18A3, DUSP7, PRPH, COL8A2, HDAC3, ANO2, CHRNB2, CLASRP, CRYBB2P1, CPNE7, ATXN2L, WIPF1, SF3B4,
SORBS3, TMEM151B, COL18A1, LINC01558, MXRA5, LOC100287387, IGL, CLDN17, SGCD, DENND6B, KCNG1, IFT70A, OR7A5, GABRA4, ITGB7, GPR135, SCUBE2, ZNF609, ATP10B, ARG1, SPAG16, KCNMA1, RBM17, CD79B, CDK2AP1,
UBE2NL, ZNF444, PDLIM4, FGF14, RGS14, ZNF302, SPI1, PPP4R3B, MAPK8IP3, POMC, HAMP, ARHGEF28, AOC3, SNED1, KDM6B, DHDDS, LIMK1, HUWE1, DUOX1, NKX6-1, PCDHB17P, ELAVL2, FXYD2, RAB8B, MRGBP,
COMP, PARVB, SEL1L, C7, CRHBP, SNCA, CLSPN, HLX, RPL39L, BCL7C, HNF4A, SYNE1, CMKLR2, FADS1, CACNA2D3, PPARGC1A, STRN4, ZNF223, ABCB6, OAZ2, SPOCK2, CCL21, F2RL3, JAKMIP2, FGF9,
PKNOX2, PPP1R3A, MR1, DCTN1, MT3, PRB3, UNC45A, CD1C, MAPRE3, DICER1, AGRN, MTA1, CD52, PDIA2, SPEF1, ARHGAP28, ZNF37BP, GREM1, CHRNA6, SULT2A1, QKI, AP1B1, GSDME, ARHGAP4, DBN1,
ZNF814, ATAT1, ARHGAP1, POSTN, MTRF1L, COL7A1, UBN1, GCNT2, FMO4, CABYR, PRKAR1B, KIAA1661, TCTA, ZDHHC11, HNRNPU, SKIC3, PMVK, HOXD13, RBM3, ATG16L1, PEX5, RIPPLY3, SFPQ, WDR62, CLCF1,
CPN2, CADM3, OCA2, NACAD, PODXL2, SMAD6, GYPE, KALRN, MAZ, AP2M1, SGCA, HTR1B, CNNM1, FPR1, RGS9, DSTNP2, IGLV4-60, VCX2, MYO3A, DLEU1, SYNGR1, KRT24, UBAP2L, SLC16A7, CCDC28B,
APBB1, SIGLEC7, CCDC198, FILIP1L, GATC, IGFBP5, CYP46A1, CLDN14, POLR2J, YWHAE, ATP6V1B1, OBSL1, DDX60, TXNRD2, SLC44A4, GPAA1, KIF5C, KCNQ1DN, CDKN2A-AS1, CLC, SLC28A1, PDGFRB, LPAL2, IGHV5-78, MUC5AC,
MAPK11, SLC17A9, CHPF2, C3, DNAI4, RIN1, IRAK4, NDRG4, TMEFF1, ZNF222, CNGB3, CYP3A5, ST20, MGP, RBMY2FP, MTCH1, NYX, PIK3R2, NRG2, KRT34, BICD2, DGKQ, MFGE8, HNRNPD, PEG10,
CALR, SRPX2, MITF, ZNF234, SOX21, PTPRR, FLCN, RNF115, CCL8, RGS4, CRIP1, SOCS1, NEAT1, SVEP1, MAP2K7, SPICE1, ABCD1, KCNJ14, SNCG, SNF8, MMP27, PADI2, EFNB3, RPS6KA4, CLEC2B,
SIX2, LAMA4, TRAPPC2, CIB2, C1orf35, ATP5F1E, CNOT3, EXOG, OR2W1, VIM, CC2D1A, FAM182B, GRAMD1B, TXNDC9, PDLIM3, KRT10, MAGEH1, G6PC3, FCGBP, EPX, NEUROD2, PCDHB3, AMELY, GTF2A1, LDB3,
CPA4, TM7SF3, SDC3, MYF5, APOL1, CCDC71, SIGLEC6, ZNF45, PRKACA, RS1, POLL, ZNF385D, PTHLH, TBC1D10B, SCMH1, ACIN1, ARHGAP26, REM1, HSD17B14, MAP2K6, CSF2RB, FERMT2, PSME3, TRIM45, RNF39,
MAP7D3, ANKRD6, ZNF155, SYP, PPM1F, IL36RN, ITPR1, STUM, ZNF415, PRAMEF12, CHRNA4, RNF19A, ZNF180, CA7, IFNA16, PIPOX, ZNF324B, SLC13A2, WNT5A, PRPF19, OGFR, FKSG49, HTR5A, PRKCSH, GFOD3P,
THY1, NAA10, RGS12, GBA3, CASR, FOXO4, HMGXB3, TF, TBR1, FAXDC2, ABHD4, SUPT6H, DPY19L1, VPREB1, GTF2H2B, FAM30A, PTGER2, NCR2, ZNRF4, SGK1, PAGE4, IL5, ARPP21, USP22, PIGT,
DYRK3, WAS, TMEM222, PPP2R3A, NFIX, DLEU2, SEC31B, LUC7L, ITGBL1, PECAM1, LATS1, APOBR, GPRC5B, RAB11FIP3, TMEM121, ANKRD7, ATM, IL1RAP, HCRT, IFNA21, DGKA, ANXA5, SFRP5, CENPO, TNFRSF9,
FPGS, POLR3C, STOM, TFRC, HTR6, NKX2-2, PDGFD, AFAP1, HARS2, TCL6, NAA40, HIPK2, STX16, LOC100294145, DOLPP1, ADPGK, LOC100507397, OGT, FOXL2, MEF2D, PDAP1, H1-6, CD22, RPL23AP7, GNG4,
CPS1-IT1, GLYR1, UCP3, MAB21L1, ANXA2P3, KIF25-AS1, UBP1, DENND5B, SRPK3, TRMT2B, FSTL1, ZFP36L2, CXCL3, CNKSR2, SOX5, PRDM12, INPP4B, LOC644450, AIRE, CPTP, LOC202181, FADS3, LAMA2, SZRD1, ITGA1,
ZNF224, PFDN4, FLNC, H1-1, LPL, PSG11, LRRC40, TAGLN3, GPR183, CNTNAP1, PADI4, SOX15, MSRA, TNNI2, GZMA, NECTIN3, IL36A, ZNF562, CD40LG, PRKCB, DDX5, PLXNA2, MPL, BAGE, UBQLN3,
SCAND2P, WIF1, TENM1, DNAJA4, RHOQ, ANXA13, GABARAPL3, HDAC9, ZYX, FAM20B, FLJ21369, AADAC, BCAT1, RNASE3, ADAMTS5, SSPN, SYNC, TOX, COPZ2, PP14571, TLE5, CD209, CHRD, RASL12, FHL1,
AKT3, XAB2, OTUB1, ZEB1, ARHGAP35, GPR176, SH3TC2, MAP3K10, ZNF335, MRPL12, DKFZP434C153, FAM53B, ELOB, RAB5IF, PMS2P1, RAD9A, IL2RG, GUSBP3, SLC15A1, IFFO1, FGA, RTL8A, RPL10, ATP8A2, CHRND,
C1orf56, CXXC4, KRT8P12, PTGDR2, ZNF696, RAB32, GAS1, PLXNB3, STAP1, NGF, CMAHP, ZNF76, WNT10B, MYH4, ALPI, SOX12, TEP1, FBXL12, NRXN1, KCNJ3, RBM8A, KLHL4, CPM, EMP3, COL1A1,
FGFR1, ANGPTL2, CLPTM1, CXCL2, NPHP1, OS9, RBM42, MEX3D, MAFK, UAP1L1, MAGEC2, ZNF350
